# spinocerebellar ataxia 44

Organism: Homo sapiens
Source: GenCC gene-disease validity submissions

Genes (1):
- GRM1 (glutamate metabotropic receptor 1): strong (autosomal dominant, Labcorp Genetics (formerly Invitae)) PMID:28886343; strong (autosomal dominant, PanelApp Australia) PMID:22901947 PMID:26308914; supportive (autosomal dominant, Orphanet) PMID:28886343

Identifier: MONDO:0033479
